# and1

Organism: Danio rerio
Source: FishEnrichr library GO Biological Process 2018
Set type: genes annotated to a Gene Ontology biological process

Genes (9):
and2, arl6, bhlha9, ext2, gja1b, hhip, kcnk5b, met, tbx4
